GO term: RNA (guanine-N7)-methylation
Species: Aspergillus nidulans FGSC A4
Database: Gene Ontology annotations
Description: The addition of a methyl group to the N7 atom in the base portion of a guanine nucleotide residue in an RNA molecule.
Identifier: GO:0036265
Parent terms: is a RNA methylation
Child terms with annotated genes: rRNA (guanine-N7)-methylation (2); tRNA (guanine-N7)-methylation (2); RNA 5'-cap (guanine-N7)-methylation (1)
Aspect: biological process
Evidence codes: IBA biological aspect of ancestor; IEA electronic annotation

Genes annotated directly (2):
- trm8 (tRNA (guanine46-N7)-methyltransferase): involved in, IBA
- trm82 (putative tRNA methyltransferase): involved in, IEA

Further genes annotated to more specific terms (3):
- abd1 (mRNA (guanine-N7)-methyltransferase)
- ANIA_05789 (18S rRNA methyltransferase BUD23)
- ANIA_10721 (RNA methylation protein TRM112)
